Relations of Homo sapiens CADM2 in MSigDB transcription factor motif sets, through Pathway Commons

CADM2 has its expression controlled by ALX1; ATP12A; CEBPA; E2F1; FOXA1; FOXI1; FOXJ1; FOXO4; GCM1; GFI1; HNF4A; MAZ; MYB; MYOD1; PAX4; POU2F1; POU3F2; REPIN1; SP1; SP3; SPZ1; STAT5A; STAT6; TAL1; TCF3.
CADM2 has its expression controlled by TCF4; TEF; TFAP4; TFCP2; TRAF4; VSX1; ZEB1; ZIC2.